ATF7 (Homo sapiens): relations recorded in curated interaction databases

ATF7 interacts with ACHE (IntAct) [PMID 20195357]; AHCYL1 (BioGRID) [PMID 33961781]; ARIH1 (IntAct/BioGRID) [PMID 27565346, 28514442, 33961781]; ATF2 (BIND/IntAct/BioGRID/HPRD) [PMID 12805554, 20102225, 28514442, 33961781]; ATF3 (BIND/IntAct/BioGRID) [PMID 12805554, 20102225, 30833792]; ATF4 (BIND) [PMID 12805554]; BACH1 (BIND/IntAct/BioGRID) [PMID 12805554, 20102225, 28514442, 33961781]; BACH2 (BIND/BioGRID) [PMID 12805554, 33961781]; BATF3 (BIND/IntAct/BioGRID) [PMID 12805554, 28514442, 33961781]; BCL6 (IntAct/BioGRID) [PMID 16147992]; BMI1 (IntAct) [PMID 34316702]; BRD4 (BioGRID) [PMID 32416067]; CEBPA (BIND) [PMID 12805554]; CEBPB (BIND) [PMID 12805554]; CEBPG (BIND/IntAct/BioGRID) [PMID 12805554, 20102225, 33961781]; CENPQ (BioGRID) [PMID 33961781]; CIC (BioGRID) [PMID 29844126]; CREB1 (BioGRID) [PMID 22939629]; CREB5 (BIND/IntAct/BioGRID) [PMID 12805554, 26186194, 28514442, 33961781]; DDIT3 (BIND/IntAct/BioGRID) [PMID 12805554, 20102225, 33961781]; FAM9B (IntAct/BioGRID) [PMID 25416956]; FBLN5 (BioGRID) [PMID 33961781]; FCER2 (IntAct/BioGRID) [PMID 25416956]; FMO2 (BioGRID) [PMID 22242598]; FOS (BIND/IntAct/BioGRID/HPRD) [PMID 12805554, 15867431, 20102225, 25609649, 26186194, 28514442 and 1 more].
ATF7 interacts with FOSB (BIND/BioGRID) [PMID 12805554, 33961781]; FOSL1 (BIND/BioGRID) [PMID 12805554, 33961781]; FOSL2 (BIND/IntAct/BioGRID) [PMID 12805554, 20102225, 26186194, 26496610, 28514442, 33961781]; H4C1 (BioGRID) [PMID 30804502]; H4C11 (BioGRID) [PMID 30804502]; H4C12 (BioGRID) [PMID 30804502]; H4C13 (BioGRID) [PMID 30804502]; H4C14 (BioGRID) [PMID 30804502]; H4C15 (BioGRID) [PMID 30804502]; H4C16 (BioGRID) [PMID 30804502]; H4C2 (BioGRID) [PMID 30804502]; H4C3 (BioGRID) [PMID 30804502]; H4C4 (BioGRID) [PMID 30804502]; H4C5 (BioGRID) [PMID 30804502]; H4C6 (BioGRID) [PMID 30804502]; H4C8 (BioGRID) [PMID 30804502]; H4C9 (BioGRID) [PMID 30804502]; HNF4A (BIND) [PMID 14988562]; HNRNPL (BioGRID) [PMID 28611215]; INSYN1 (BioGRID) [PMID 33961781]; JDP2 (IntAct/BioGRID) [PMID 18671972]; JUN (BIND/IntAct/BioGRID) [PMID 12805554, 20102225, 25609649, 26496610, 35271311]; JUNB (BIND/IntAct/BioGRID) [PMID 12805554, 20102225, 28514442, 33961781]; JUND (BIND/IntAct) [PMID 12805554, 20102225]; KASH5 (IntAct/BioGRID) [PMID 25416956].
ATF7 interacts with MAFG (BIND) [PMID 12805554]; MAFK (BIND) [PMID 12805554]; MAPK8 (BioGRID) [PMID 11566021]; MAPK9 (HPRD) [PMID 8649858]; MBD3 (IntAct/BioGRID) [PMID 21516116]; MED20 (BioGRID) [PMID 34233190]; MEF2A (IntAct/BioGRID) [PMID 25609649]; MEN1 (BioGRID) [PMID 23508102]; MITD1 (IntAct/BioGRID) [PMID 20195357]; MLLT6 (IntAct/BioGRID) [PMID 28514442, 33961781]; NFATC1 (BioGRID) [PMID 27637333]; NFATC2 (BioGRID) [PMID 27637333]; NFE2 (IntAct) [PMID 20102225]; NFE2L1 (IntAct) [PMID 20102225]; NKX2-1 (BioGRID) [PMID 28192407]; OCIAD1 (IntAct/BioGRID) [PMID 20195357]; ODAD1 (BioGRID) [PMID 33961781]; PCF11 (BioGRID) [PMID 26344197]; PPP1CA (BioGRID) [PMID 29669786]; PPP2R2D (IntAct/BioGRID) [PMID 28514442, 33961781]; PSMC5 (IntAct/BioGRID) [PMID 28514442, 33961781]; PTP4A1 (BioGRID/HPRD) [PMID 11278933]; PTP4A2 (HPRD) [PMID 14643450]; PTX3 (BioGRID) [PMID 33961781]; RASA1 (IntAct) [PMID 20195357].
ATF7 interacts with SCGN (IntAct/BioGRID) [PMID 26186194, 28514442, 33961781]; SPDL1 (BioGRID) [PMID 30258100]; TAF12 (BIND/BioGRID/HPRD) [PMID 15735663]; TAF4 (BIND/BioGRID/HPRD) [PMID 15735663]; TAOK3 (IntAct/BioGRID) [PMID 20195357]; TMEM239 (IntAct/BioGRID) [PMID 25416956]; URI1 (IntAct/BioGRID) [PMID 20195357]; WHAMMP3 (BioGRID) [PMID 33961781]; YY1 (BIND/BioGRID) [PMID 7769693].
ATF7 is in a complex with ATF2 (IntAct) [PMID 14681455, 20102225, 23661758, 28186491, 31799611]; ATF3 (IntAct) [PMID 14681455, 23661758, 28186491, 32922364]; BACH1 (IntAct) [PMID 14681455, 20102225, 23661758, 28186491]; CEBPG (IntAct) [PMID 14681455, 20102225, 23661758, 28186491]; DDIT3 (IntAct) [PMID 14681455, 20102225, 23661758, 28186491]; FOS (IntAct) [PMID 14681455, 20102225, 23661758, 28186491]; FOSL2 (IntAct) [PMID 14681455, 20102225, 23661758, 28186491]; JUN (IntAct) [PMID 14681455, 20102225, 23661758, 28186491]; JUNB (IntAct) [PMID 14681455, 20102225, 23661758, 28186491]; JUND (IntAct) [PMID 14681455, 20102225, 23661758, 28186491]; NFE2 (IntAct) [PMID 14681455, 20102225, 23661758, 28186491]; TAF12 (CORUM) [PMID 15735663].